dissociative disorder
Rattus norvegicus, Rat Genome Database disease ontology annotations

A disease of mental health in which the normally well-integrated functions of memory, identity, perception, or consciousness are separated (dissociated).

Identifier: DOID:10935
Synonyms: dissociation; dissociative disease; dissociative disorders; Dissociative Hysteria; dissociative hysterias; Dissociative Reaction
Parent terms: is a disease of mental health
Evidence codes: ISO sequence orthology

Genes annotated directly (1):
- Pik3ca (phosphatidylinositol-4,5-bisphosphate 3-kinase, catalytic subunit alpha): ISO from ClinVar PMID:20569675
